Organism: Homo sapiens
Source: miEAA, NPInter mature

microRNAs (15):
hsa-miR-1182, hsa-miR-1251-5p, hsa-miR-125a-3p, hsa-miR-1909-3p, hsa-miR-2116-3p, hsa-miR-22-3p, hsa-miR-2277-3p, hsa-miR-24-2-5p, hsa-miR-3138, hsa-miR-3173-3p, hsa-miR-3184-5p, hsa-miR-3187-3p, hsa-miR-4269, hsa-miR-660-5p, hsa-miR-764

microRNA set: CAPN3
